abdominal segment 5
Drosophila melanogaster, FlyBase phenotype annotations (phenotypic class, or the anatomical structure affected)

Fifth most anterior segment of the abdomen.

Identifier: FBbt:00000026
Parent terms: is a anterior abdominal segment
Child terms with annotated genes: embryonic abdominal segment 5 (34); larval abdominal segment 5 (83); adult abdominal segment 5 (41); abdominal 5 dorsal adult muscle precursor cell (1); abdominal 5 lateral adult muscle precursor cell (2); abdominal 5 ventral adult muscle precursor cell (1); abdominal 5 neuroblast NB3-5 (1); abdominal 5 neuroblast NB5-2 (1)

Genes whose perturbation gives this phenotype (31):
- abd-A (abdominal A): abd-A<S1> PMID:3929021; abd-A<M3> PMID:2575516; abd-A<C1> PMID:16453832; 5 more
- Abd-B (Abdominal B): Abd-B<M7> PMID:16453854; Abd-B<iab8-D15> PMID:16453854; Abd-B<Mcp-1> (ectopic) PMID:15063171; 51 more
- CTCF (CTCF): CTCF<P35.2> PMID:17805343; CTCF<R10.3> PMID:17805343; CTCF<E5.5> PMID:17805343; 1 more
- CycA (Cyclin A): CycA<C8LR1> PMID:12756185
- D (Dichaete): D<r8> PMID:8951082; D<10> PMID:8951082
- Ets97D (Ets at 97D): Ets97D<tne-1> PMID:8247539; Ets97D<902> PMID:8247539
- eve (even skipped): eve<1> PMID:10027288
- fs(1)M3 (female sterile (1) M3): fs(1)M3<1901> PMID:2516795
- fs(1)N (female sterile (1) Nasrat): fs(1)N<12> PMID:2516795
- fs(2)mel3 (female sterile (2) maternal effect lethal 3): fs(2)mel3<2> (maternal effect); fs(2)mel3<3> (maternal effect)
- ftz (fushi tarazu): ftz<13> PMID:9875855
- gcm (glial cells missing): gcm<ΔP1> PMID:11783993
- gt (giant): gt<YA82> PMID:3082519; gt<hs.PC> PMID:1576969
- hry::Kr: hry::Kr<ΔPED.twi> PMID:11331590
- Hsc70-4 (Heat shock protein 70 cognate 4): Hsc70-4<03550> (maternal effect) PMID:8978055
- kni (knirps): kni<11> PMID:3082519; kni<8> PMID:2904128; kni<2> PMID:3082519
- odd (odd skipped): odd<1>
- Pc (Polycomb): Pc<3> (ectopic, male) PMID:15749019; Pc<1> (ectopic, male) PMID:15749019
- Ras85D (Ras oncogene at 85D): Ras85D<e2F> PMID:8978043; Ras85D<05703> PMID:8978043
- Rca1 (Regulator of cyclin A1): Rca1<03300> PMID:12756185
- run (runt): run<28> PMID:3996753; run<VP16.1-506.hs> PMID:9003784
- Stat92E (Signal-transducer and activator of transcription protein at 92E): Stat92E<06346> PMID:8978055
- sxc (super sex combs): sxc<1>
- tll (tailless): tll<1> PMID:3080349
- tor (torso): tor<1> PMID:2516795; tor<2> PMID:2516795
- trk (trunk): trk<3> PMID:2516795; trk<R153> PMID:2516795
- Trl (Trithorax-like): Trl<13C> (ectopic) PMID:11713290
- trx (trithorax): trx<B11> PMID:10394912
- tsl (torso-like): tsl<1> PMID:2516795
- Ubx (Ultrabithorax): Ubx<bxd-183>; Ubx<bxd-127>; Ubx<C1> PMID:16453833; 21 more
- upd1 (unpaired 1): upd1<C43> PMID:3082519; upd1<M5> PMID:28305337; upd1<C43> PMID:28305337; 2 more

Further genes annotated to more specific terms (117):
- arm (armadillo)
- alb (alberich)
- nej (nejire)
- Sce (Sex combs extra)
- Cdk4 (Cyclin-dependent kinase 4)
- ap (apterous)
- pum (pumilio)
- ab (abrupt)
- drl (derailed)
- polybromo (polybromo)
- cype (cyclope)
- spi (spitz)
- pnt (pointed)
- exd (extradenticle)
- kkv (krotzkopf verkehrt)
- pon (partner of numb)
- stau (staufen)
- Sxl (Sex lethal)
- en (engrailed)
- Fas3 (Fasciclin 3)
- vas (vasa)
- dsh (dishevelled)
- tfc (triforce)
- rho (rhomboid)
- sub (subito)
- Prosbeta6 (Proteasome beta6 subunit)
- CtsL1 (Cathepsin L1)
- Efa6 (Exchange factor for Arf 6)
- mys (myospheroid)
- scw (screw)
- Polr2B (RNA polymerase II subunit B)
- Acsl (Acyl-CoA synthetase long-chain)
- lncRNA:iab4 (long non-coding RNA:iab4)
- swa (swallow)
- cri
- bab2 (bric a brac 2)
- por (porcupine)
- put (punt)
- tkv (thickveins)
- kis (kismet)
- mud (mushroom body defect)
- N (Notch)
- egh (egghead)
- Dsp1 (Dorsal switch protein 1)
- Utx (Utx histone demethylase)
- Nrg (Neuroglian)
- gsb (gooseberry)
- Sos (Son of sevenless)
- ph-p (polyhomeotic proximal)
- hop (hopscotch)
- oc (ocelliless)
- cnc (cap-n-collar)
- lgh (longhaired)
- Egfr (Epidermal growth factor receptor)
- bcd (bicoid)
- vah
- gpp (grappa)
- drk (downstream of receptor kinase)
- vls (valois)
- JIL-1 (JIL-1 kinase)
- btd (buttonhead)
- tin (tinman)
- vvl (ventral veins lacking)
- E(z) (Enhancer of zeste)
- rib (ribbon)
- dome (domeless)
- spdo (sanpodo)
- numb (numb)
- X-162-11 (X-162-11)
- Tig (Tiggrin)
- smo (smoothened)
- osk (oskar)
- vn (vein)
- ftz-f1 (ftz transcription factor 1)
- LanA (Laminin A)
- rl (rolled)
- Pcl (Polycomblike)
- slp2 (sloppy paired 2)
- htl (heartless)
- hry (hairy)
- X-200-22 (X-200-22)
- bab1 (bric a brac 1)
- sgg (shaggy)
- Kr (Kruppel)
- Glut1 (Glucose transporter 1)
- caly (calypso)
- insc (inscuteable)
- pat (patchytergum)
- hh (hedgehog)
- brm (brahma)
- esc (extra sexcombs)
- Gug (Grunge)
- kn (knot)
- Dr (Drop)
- nanos (nanos)
- pns (pinstripe)
- pros (prospero)
- nkd (naked cuticle)
- Asx (Additional sex combs)
- fs(2)mel4 (female sterile (2) maternal effect lethal 4)
- aos (argos)
- tud (tudor)
- pck (pickel)
- Fili (Fish-lips)
- Scm (Sex comb on midleg)
- psq (pipsqueak)
- lola (longitudinals lacking)
- vcg
- ato (atonal)
- Ser (Serrate)
- ptc (patched)
- fs(2)mel2 (female sterile (2) maternal effect lethal 2)
- if (inflated)
- hth (homothorax)
- wg (wingless)
- Ino80 (INO80 complex subunit)
- upd3 (unpaired 3)
